Gene set: phospholipase inhibitor activity
Species: Homo sapiens
Database: Harmonizome dataset GO Molecular Function Annotations 2023
Description: Stops, prevents or reduces the activity of a phospholipase, an enzyme that catalyzes of the hydrolysis of a phospholipid. (Gene Ontology, GO_0004859)
Link: http://amigo.geneontology.org/amigo/term/GO:0004859
Set type: molecular function
Association: gene-molecular function associations from curated gene annotations
Measurement: association by literature curation

Genes (10):
ANXA1, APOC1, SNCB, SNCA, ANXA4, ANGPTL3, PDC, ANXA2, ANXA2P2, ANXA5
